PMC11625982-AJH-100-10-s001.pdf-60-POU2F2_POU2F2
Homo sapiens, Harmonizome dataset Rummagene Transcription Factor Associations 2026

Study: PMC11625982
Set type: transcription factor
Association: gene-transcription factor associations from automated text-mining of biomedical literature
Measurement: association by text-mining

Genes (73):
GRM1 DMD BRWD3 OR5M11 ATMIN MAGEB5 MTCL2 ZNF726 GRB14 VWF CSNK2B GPR143 ETV6 GPR150 TFPI OSBPL10 PCDH1 PHACTR1 CEPT1 MYH8 FAT4 MYBPC1 SEMA3A NOL9 FIG4
DCAF4L2 KCTD18 TET2 KIF2C MYD88 SETD1B SLTM YPEL4 SACK1E TRPC5 SALL3 FAM209A GIMAP8 TMTC1 PTPRCAP STXBP6 BEND2 STAG1 SEMA4B ACVR1B AEBP2 SLITRK3 SCLT1 PDE3A MPDZ
FAM110B EZH2 ALDH9A1 NUP62CL IGLL5 ARPP21 TMOD1 SLCO5A1 CTSZ NHSL2 MUC3A MAGEC1 KRABD5 ZNF618 PRR14L TBL1XR1 STAC2 INO80 FMR1 ANKRD17 PRTN3 FOXB2 DCLK1
